PMC11077374__F7
Homo sapiens, Harmonizome dataset PFOCR Pathway Figure Associations 2024

HIF in regulating Wnt/Beta-catenin signaling pathway and autophagy in pancreatic cancer (Pathway Figure Optical Character Recognition, )

Study: PMC11077374
Link: https://pfocr.wikipathways.org/figures/PMC11077374__F7.html
Set type: pathway
Association: protein-pathway associations extracted from figures in published literature
Measurement: association by literature curation

Genes (7):
BNIP3, CDK8, EGLN2, PGAM1, SMAD4, TCF4, VMP1
